Synaptic term: synaptic vesicle membrane
Species: Homo sapiens
Database: SynGO expert annotations, shown on human orthologs
Identifier: GO:0030672
Parent terms: under synaptic vesicle
Child terms with annotated genes: anchored component of synaptic vesicle membrane (20); extrinsic component of synaptic vesicle membrane (26); integral component of synaptic vesicle membrane (57)

Genes annotated directly (19):
- GNG7 (G protein subunit gamma 7): (Intact tissue, Antibody, Electron Microscopy) PMID 12837624
- SH3GL2 (SH3 domain containing GRB2 like 2, endophilin A1): (Intact tissue, Antibody, Electron Microscopy) PMID 17088211
- ATG9A (autophagy related 9A): (Intact tissue, Genetic transformation, Antibody, Confocal, Electron Microscopy) PMID 35065714
- DTNBP1 (dystrobrevin binding protein 1): (Intact tissue, Antibody, Electron Microscopy, Biochemical fractionation) PMID 16980328
- ANP32E (acidic nuclear phosphoprotein 32 family member E): (Intact tissue, Antibody, Electron Microscopy) PMID 16420440
- ANXA5 (annexin A5): (Intact tissue, Antibody, Electron Microscopy, Biochemical fractionation) PMID 8931014
- GNB2 (G protein subunit beta 2): (Intact tissue, Antibody, Electron Microscopy) PMID 12837624
- TAFA4 (TAFA chemokine like family member 4): (Intact tissue, Antibody, Electron Microscopy) PMID 32306148
- CDK16 (cyclin dependent kinase 16): (Intact tissue, Antibody, Biochemical fractionation, Western blot) PMID 16461345
- PHF24 (PHD finger protein 24): (Intact tissue, Genetic transformation, Electron Microscopy) PMID 32306148
- GNAO1 (G protein subunit alpha o1): (Intact tissue, Antibody, Electron Microscopy) PMID 12837624
- PPT1 (palmitoyl-protein thioesterase 1): (Cultured neurons, Intact tissue, Antibody, Electron Microscopy, Confocal) PMID 18704195
- CLTA (clathrin light chain A): (Intact tissue, none of the above, Western blot, Biochemical fractionation) PMID 1325974
- SLC17A7 (solute carrier family 17 member 7): (Intact tissue, Antibody, Western blot, Biochemical fractionation) PMID 18502731
- PRKN (parkin RBR E3 ubiquitin protein ligase): (Intact tissue, Antibody, Electron Microscopy) PMID 15480834
- CLTB (clathrin light chain B): (Intact tissue, none of the above, Western blot, Biochemical fractionation) PMID 1325974
- DNM1L (dynamin 1L): (Cultured neurons, Antibody, Electron Microscopy) PMID 23792689
- ARPC2 (actin related protein 2/3 complex subunit 2): (Intact tissue, Antibody, Electron Microscopy) PMID 34269176
- SNCA (synuclein alpha): (Intact tissue, Antibody, Electron Microscopy, Western blot, Biochemical fractionation) PMID 28052246

Further genes annotated to more specific terms (103):
- RAB3B (RAB3B, member RAS oncogene family)
- RAB11B (RAB11B, member RAS oncogene family)
- SYT12 (synaptotagmin 12)
- SLC10A4 (solute carrier family 10 member 4)
- SNAP29 (synaptosome associated protein 29)
- ATP6V1B2 (ATPase H+ transporting V1 subunit B2)
- CPLX3 (complexin 3)
- RAB11A (RAB11A, member RAS oncogene family)
- SYPL1 (synaptophysin like 1)
- OPRD1 (opioid receptor delta 1)
- CLTC (clathrin heavy chain)
- ATP6V0A1 (ATPase H+ transporting V0 subunit a1)
- BIN1 (bridging integrator 1)
- SV2A (synaptic vesicle glycoprotein 2A)
- SLC32A1 (solute carrier family 32 member 1)
- SLC30A3 (solute carrier family 30 member 3)
- SYT9 (synaptotagmin 9)
- SCAMP1 (secretory carrier membrane protein 1)
- ATP6V1F (ATPase H+ transporting V1 subunit F)
- ATP6V0C (ATPase H+ transporting V0 subunit c)
- VAMP1 (vesicle associated membrane protein 1)
- TMEM163 (transmembrane protein 163)
- ATP6AP1 (ATPase H+ transporting accessory protein 1)
- ATP6V1C1 (ATPase H+ transporting V1 subunit C1)
- RAC1 (Rac family small GTPase 1)
- ATM (ATM serine/threonine kinase)
- RAB26 (RAB26, member RAS oncogene family)
- ATP6V0A4 (ATPase H+ transporting V0 subunit a4)
- STX12 (syntaxin 12)
- ATP8A1 (ATPase phospholipid transporting 8A1)
- ATR (ATR checkpoint kinase)
- SGTA (small glutamine rich tetratricopeptide repeat co-chaperone alpha)
- RAB27B (RAB27B, member RAS oncogene family)
- VTI1A (vesicle transport through interaction with t-SNAREs 1A)
- SLC18A2 (solute carrier family 18 member A2)
- VAMP2 (vesicle associated membrane protein 2)
- ATP6V1B1 (ATPase H+ transporting V1 subunit B1)
- VAMP7 (vesicle associated membrane protein 7)
- SLC6A17 (solute carrier family 6 member 17)
- SYN1 (synapsin I)
- RAB3A (RAB3A, member RAS oncogene family)
- SYNGR1 (synaptogyrin 1)
- ATP6V1G2 (ATPase H+ transporting V1 subunit G2)
- OTOF (otoferlin)
- SYT11 (synaptotagmin 11)
- ATP6V1D (ATPase H+ transporting V1 subunit D)
- MAL2 (mal, T cell differentiation protein 2)
- SV2B (synaptic vesicle glycoprotein 2B)
- STX7 (syntaxin 7)
- WFS1 (wolframin ER transmembrane glycoprotein)
- SVOP (SV2 related protein)
- GPR151 (G protein-coupled receptor 151)
- RAB2A (RAB2A, member RAS oncogene family)
- SYT1 (synaptotagmin 1)
- ATP6V1H (ATPase H+ transporting V1 subunit H)
- RAB3C (RAB3C, member RAS oncogene family)
- SLC6A2 (solute carrier family 6 member 2)
- SYN3 (synapsin III)
- STX16 (syntaxin 16)
- ATP6V1E1 (ATPase H+ transporting V1 subunit E1)
- SLC6A7 (solute carrier family 6 member 7)
- DNAJC5 (DnaJ heat shock protein family (Hsp40) member C5)
- SLC17A6 (solute carrier family 17 member 6)
- SLC22A2 (solute carrier family 22 member 2)
- SCAMP5 (secretory carrier membrane protein 5)
- RAB4B (RAB4B, member RAS oncogene family)
- ATP6V0E2 (ATPase H+ transporting V0 subunit e2)
- RAB10 (RAB10, member RAS oncogene family)
- PTPRN2 (protein tyrosine phosphatase receptor type N2)
- BTBD8 (BTB domain containing 8)
- SLC6A9 (solute carrier family 6 member 9)
- RPH3A (rabphilin 3A)
- ATP6V1A (ATPase H+ transporting V1 subunit A)
- RAB4A (RAB4A, member RAS oncogene family)
- STX1A (syntaxin 1A)
- SYP (synaptophysin)
- RAB7A (RAB7A, member RAS oncogene family)
- GAPDH (glyceraldehyde-3-phosphate dehydrogenase)
- RAB14 (RAB14, member RAS oncogene family)
- RAB35 (RAB35, member RAS oncogene family)
- LAMP1 (lysosome associated membrane protein 1)
- SLC17A5 (solute carrier family 17 member 5)
- DOC2A (double C2 domain alpha)
- DOC2B (double C2 domain beta)
- SYN2 (synapsin II)
- RAB5A (RAB5A, member RAS oncogene family)
- AMPH (amphiphysin)
- SV2C (synaptic vesicle glycoprotein 2C)
- ATP6V1G1 (ATPase H+ transporting V1 subunit G1)
- ATP6AP2 (ATPase H+ transporting accessory protein 2)
- VAMP3 (vesicle associated membrane protein 3)
- SLC17A8 (solute carrier family 17 member 8)
- CLCN3 (Cl-/H+ antiporter 3)
- RAB5B (RAB5B, member RAS oncogene family)
- TPRG1L (tumor protein p63 regulated 1 like)
- SYNPR (synaptoporin)
- SYT2 (synaptotagmin 2)
- TMEM230 (transmembrane protein 230)
- STX6 (syntaxin 6)
- ATP6V0D1 (ATPase H+ transporting V0 subunit d1)
- OPRK1 (opioid receptor kappa 1)
- SLC18A3 (solute carrier family 18 member A3)
- RAB5C (RAB5C, member RAS oncogene family)
